Organism: Homo sapiens
Source: Probes & Drugs

Targets (11):
- HTR2B (5-hydroxytryptamine receptor 2B): biochemical pActivity 5.7
- ADRA1A (adrenoceptor alpha 1A): biochemical pActivity 6.43
- ADRA1B (adrenoceptor alpha 1B): biochemical pActivity 6.43
- DRD2 (dopamine receptor D2): biochemical pActivity 5.44; cellular pActivity 6.51
- HTR1A (5-hydroxytryptamine receptor 1A): biochemical pActivity 6.44
- DRD1 (dopamine receptor D1): biochemical pActivity 5.49
- DRD3 (dopamine receptor D3): biochemical pActivity 9.3; cellular pActivity 9.09
- HTR2C (5-hydroxytryptamine receptor 2C): biochemical pActivity 5.7
- DRD4 (dopamine receptor D4): biochemical pActivity 6.47; cellular pActivity 6.16
- ADRA1D (adrenoceptor alpha 1D): biochemical pActivity 6.43
- HTR2A (5-hydroxytryptamine receptor 2A): biochemical pActivity 5.7

Compound: FAUC-365
